PMC7566571-supp 075176.120 Supplemental Tables.xlsx-Supplemental Table S9-Predicted And Down In OE HAC And Up In KO Mice 2
Homo sapiens, Enrichr library Rummagene signatures

Study: PMC7566571
Set type: gene sets mined from supplementary tables of open-access papers
Resource: https://rummagene.com/

Labelled up (11):
VCPIP1, YWHAG, DAZAP2, LHFPL2, RAB8B, SLC7A1, TLE4, CCAR2, KANSL1, PAK2, CHIC2
